Organism: Sus scrofa
Source: Gene Ontology annotations
Aspect: biological process
Evidence codes: IEA electronic annotation

Genes annotated directly (1):
- MALT1 (MALT1 paracaspase): involved in, IEA

Further genes annotated to more specific terms (61):
- PAXIP1 (PAX interacting protein 1)
- TRAF6 (TNF receptor associated factor 6)
- CLCF1 (cardiotrophin like cytokine factor 1)
- CD81 (CD81 molecule)
- TP53BP1 (tumor protein p53 binding protein 1)
- IL1B (interleukin 1 beta)
- NFKBIZ (NFKB inhibitor zeta)
- TNFSF13 (TNF superfamily member 13)
- KLHL22 (kelch like family member 22)
- IL23A (interleukin 23 subunit alpha)
- NECTIN2 (nectin cell adhesion molecule 2)
- IL4 (interleukin 4)
- IL18R1 (interleukin 18 receptor 1)
- MAD2L2 (mitotic arrest deficient 2 like 2)
- IL1R1 (interleukin 1 receptor type 1)
- IL18 (interleukin 18)
- CD1D (CD1d molecule)
- TREM2 (triggering receptor expressed on myeloid cells 2)
- SHLD2 (shieldin complex subunit 2)
- A0A287A642
- DENND1B (DENN domain containing 1B)
- ZBTB1 (zinc finger and BTB domain containing 1)
- EP300 (E1A binding protein p300)
- RIF1 (replication timing regulatory factor 1)
- TBX21 (T-box transcription factor 21)
- SECTM1 (secreted and transmembrane 1)
- HMCES (5-hydroxymethylcytosine binding, ES cell specific)
- SHLD3 (shieldin complex subunit 3)
- TRAF2 (TNF receptor associated factor 2)
- IL23R (interleukin 23 receptor)
- LOC106508817 (retinoic acid early transcript 1E-like)
- CD226 (CD226 molecule)
- A0A287B6K9
- ULBP1 (UL16 binding protein 1)
- XCL1 (chemokine (C motif) ligand 1)
- ZP3 (zona pellucida glycoprotein 3)
- SHLD1 (shieldin complex subunit 1)
- CD1.1 (CD1 antigen)
- CD4 (CD4 molecule)
- BRD2 (bromodomain containing 2)
- FBXO38 (F-box protein 38)
- SLC22A13 (solute carrier family 22 member 13)
- MSH2 (mutS homolog 2)
- TFRC (transferrin receptor)
- CD1B
- SLAMF1 (signaling lymphocytic activation molecule family member 1)
- PMS2 (PMS1 homolog 2, mismatch repair system component)
- PRKCQ (protein kinase C theta)
- IL12B (interleukin 12B)
- TGFB1 (transforming growth factor beta 1)
- RSAD2 (radical S-adenosyl methionine domain containing 2)
- PRKAA1 (protein kinase AMP-activated catalytic subunit alpha 1)
- CCR2 (C-C motif chemokine receptor 2)
- AZGP1 (alpha-2-glycoprotein 1, zinc-binding)
- HSPD1 (heat shock protein family D (Hsp60) member 1)
- K7GLN3
- LOC100521998 (retinoic acid early transcript 1E-like)
- KMT5C (lysine methyltransferase 5C)
- IL12A (interleukin 12A)
- A0A286ZLI7
- CD1E (CD1e molecule)

GO term: positive regulation of adaptive immune response based on somatic recombination of immune receptors built from immunoglobulin superfamily domains
Any process that activates or increases the frequency, rate, or extent of an adaptive immune response based on somatic recombination of immune receptors built from immunoglobulin superfamily domains. An example of this process is found in the Gnathostomata.
Identifier: GO:0002824
Parent terms: is a positive regulation of adaptive immune response; is a regulation of adaptive immune response based on somatic recombination of immune receptors built from immunoglobulin superfamily domains
Regulates: positively regulates adaptive immune response based on somatic recombination of immune receptors built from immunoglobulin superfamily domains
Child terms with annotated genes: positive regulation of T cell mediated immunity (37); positive regulation of B cell mediated immunity (19); positive regulation of T-helper 1 type immune response (11); helper T cell enhancement of adaptive immune response (1); positive regulation of T-helper 17 type immune response (6)
